Set: response to organic cyclic compound (GO:0014070)
Species: Drosophila melanogaster
Database: FlyEnrichr library GO Biological Process 2018
Set type: genes annotated to a Gene Ontology biological process

Genes (21):
Cyp12d1-p, Tao, Cyp6d2, Cyp6v1, Vmat, Cyp6g1, Brca2, CG8745, Vps35, Cyp6t3, esg, Cyp6t1, Cyp6a2, Bx, Cyp12d1-d, Elal, Cyp6g2, Cyp6w1, EcR, InR, phu
